Set: BIOCARTA_INFLAM_PATHWAY
Species: Mus musculus
Database: MSigDB 2026.2.Mm, BioCarta pathways
Description: Cytokines and Inflammatory Response. Inflammation is a protective response to infection by the immune system that requires communication between different classes of immune cells to coordinate their actions. Acute inflammation is an important part of the immune response, but chronic inappropriate inflammation can lead to destruction of tissues in autoimmune disorders and perhaps neurodegenerative or cardiovascular disease. Secreted cytokine proteins provide signals between immune cells to coordinate the inflammatory response. Some cytokines such as IL-1, IL-6 and TNF act to broadly provoke the inflammatory response while others act on specific types of immune cells. Macrophages and other phagocytotic cells provide a front-line defense against bacterial infection. Macrophages stimulate the inflammatory responses of neutrophils, fibroblasts, and endothelial cells in response infection by secreting IL-1 and TNF. IL-1 and TNF cause fever through alteration of the body temperature set-point in the hypothalamus. Fibroblasts and endothelial cells respond to IL-1 and TNF by recruiting more immune cells to the site of inflammation. Secreted IL-8 is a chemokine that attracts neutrophils to sites of infection. Macrophages also present antigen to T helper cells that play a central role in coordinating immune responses. T helper cells induce clonal expansion of T cells that respond to antigen, with IL-2 as a key mediator of T cell proliferation and activation. TGF-beta is a negative regulator of proliferation in many cells, have anti-inflammatory actions in some settings. The cytotoxic activity of Natural Killer cells (NK cells) and lymphokine activated killer cells (LAK cells) toward viral infected or tumor cells is stimulated by IL-2 and other cytokines. T helpers secrete IL-3 and IL-5 to stimulate eosinophil proliferation and activation. Eosinophils are involved in the immune response to parasitic infection. T helper cells are required to stimulate B cell responses as well, with the cytokines IL-10, IL-4 and other cytokines regulating the clonal selection and differentiation of antigen-specific B cells to form antibody-secreting plasma B cells and memory cells. In addition to inducing activation and proliferation of specific differentiated immune cells, cytokines act on hematopoeitic stem cells, causing their proliferation and differentiation into the full range of immune cells.

Members (23):
Cd4, Csf1, Csf2, Csf3, Ifna1, Ifnb1, Ifng, Il10, Il11, Il13, Il15, Il1a, Il2, Il3, Il4, Il5, Il6, Il7, Pdgfa, Tgfb1, Tgfb2, Tgfb3, Tnf
